Organism: Mus musculus
Source: Enrichr library MGI Mammalian Phenotype Level 4 2024
Set type: genes associated with a phenotype
Resource: http://www.informatics.jax.org/

Genes (97):
- Irf4 (interferon regulatory factor 4)
- Tnfsf13b (tumor necrosis factor (ligand) superfamily, member 13b)
- Tlr7 (toll-like receptor 7)
- Cd74 (CD74 antigen (invariant polypeptide of major histocompatibility complex, class II antigen-associated))
- Btk (Bruton agammaglobulinemia tyrosine kinase)
- Sfn (stratifin)
- Cd19 (CD19 antigen)
- Mir155 (microRNA 155)
- Traf5 (TNF receptor-associated factor 5)
- Bcl6 (B cell leukemia/lymphoma 6)
- Cd4 (CD4 antigen)
- Dock8 (dedicator of cytokinesis 8)
- Atp11c (ATPase, class VI, type 11C)
- Arid3a (AT-rich interaction domain 3A)
- Rel (Rel proto-oncogene, NFKB subunit)
- Ctss (cathepsin S)
- Rag2 (recombination activating gene 2)
- Cd207 (CD207 antigen)
- Tnfrsf13c (tumor necrosis factor receptor superfamily, member 13c)
- Cd22 (CD22 antigen)
- Pou2f2 (POU domain, class 2, transcription factor 2)
- Pitx3 (paired-like homeodomain transcription factor 3)
- Dapp1 (dual adaptor for phosphotyrosine and 3-phosphoinositides 1)
- Prkcb (protein kinase C, beta)
- Rasgrp1 (RAS guanyl releasing protein 1)
- Lmbr1l (limb region 1 like)
- Cd40 (CD40 antigen)
- Tnfsf13 (tumor necrosis factor (ligand) superfamily, member 13)
- Hrh1 (histamine receptor H1)
- Batf (basic leucine zipper transcription factor, ATF-like)
- Stat6 (signal transducer and activator of transcription 6)
- Il4 (interleukin 4)
- Vav2 (vav guanine nucleotide exchange factor 2)
- Lig4 (ligase IV, DNA, ATP-dependent)
- Dbnl (drebrin-like)
- Nipal3 (NIPA-like domain containing 3)
- Sh3bp2 (SH3-domain binding protein 2)
- Map4k3 (mitogen-activated protein kinase kinase kinase kinase 3)
- Cd36 (CD36 molecule)
- Hr (Hr, lysine demethylase and nuclear receptor corepressor)
- Il15 (interleukin 15)
- Elmo1 (engulfment and cell motility 1)
- HLA-DQB1
- Blm (Bloom syndrome, RecQ like helicase)
- Ptpn6 (protein tyrosine phosphatase, non-receptor type 6)
- Tnfrsf13b (tumor necrosis factor receptor superfamily, member 13b)
- Sash3 (SAM and SH3 domain containing 3)
- Rfx5 (regulatory factor X, 5 (influences HLA class II expression))
- Nfkb1 (nuclear factor of kappa light polypeptide gene enhancer in B cells 1, p105)
- Xrcc6 (X-ray repair cross complementing 6)
- Sppl2a (signal peptide peptidase like 2A)
- Arhgef1 (Rho guanine nucleotide exchange factor 1)
- Bmi1 (Bmi1 proto-oncogene, polycomb ring finger)
- Ikzf3 (IKAROS family zinc finger 3)
- Il2rg (interleukin 2 receptor, gamma chain)
- Map3k14 (mitogen-activated protein kinase kinase kinase 14)
- Prkdc (protein kinase, DNA activated, catalytic polypeptide)
- Cd83 (CD83 antigen)
- Siglec1 (sialic acid binding Ig-like lectin 1, sialoadhesin)
- Hoxc4 (homeobox C4)
- Dusp22 (dual specificity phosphatase 22)
- Blnk (B cell linker)
- Ighm (immunoglobulin heavy constant mu)
- Ebf1 (early B cell factor 1)
- Plcg2 (phospholipase C, gamma 2)
- Pttg1 (pituitary tumor-transforming gene 1)
- Son (Son DNA binding protein)
- Siglecg (sialic acid binding Ig-like lectin G)
- Sh2d1a (SH2 domain containing 1A)
- Cyld (CYLD lysine 63 deubiquitinase)
- Ifng (interferon gamma)
- Ruvbl2 (RuvB-like AAA ATPase 2)
- Mtor (mechanistic target of rapamycin kinase)
- Cr2 (complement receptor 2)
- Bcl10 (B cell leukemia/lymphoma 10)
- Zeb1 (zinc finger E-box binding homeobox 1)
- Polq (polymerase (DNA directed), theta)
- Rorc (RAR-related orphan receptor gamma)
- Lyn (Lyn proto-oncogene, Src family tyrosine kinase)
- Mark2 (MAP/microtubule affinity regulating kinase 2)
- Icosl (icos ligand)
- Nfkb2 (nuclear factor of kappa light polypeptide gene enhancer in B cells 2, p49/p100)
- Rag1 (recombination activating 1)
- Prkd2 (protein kinase D2)
- Jchain (immunoglobulin joining chain)
- Jak3 (Janus kinase 3)
- Dok1 (docking protein 1)
- Malt1 (MALT1 paracaspase)
- Pik3cd (phosphatidylinositol-4,5-bisphosphate 3-kinase catalytic subunit delta)
- Lpxn (leupaxin)
- Il5ra (interleukin 5 receptor, alpha)
- MBL1P
- Pax5 (paired box 5)
- Rac2 (Rac family small GTPase 2)
- Cd79a (CD79A antigen (immunoglobulin-associated alpha))
- Skap2 (src family associated phosphoprotein 2)
- Hdac6 (histone deacetylase 6)

Set: Decreased IgM Level MP:0001806
